# positive regulation of pseudopodium assembly

Organism: Homo sapiens
Source: Harmonizome dataset GO Biological Process Annotations 2023
Set type: biological process
Association: gene-biological process associations from curated gene annotations
Measurement: association by literature curation

Any process that activates or increases the frequency, rate or extent of the assembly of pseudopodia. (Gene Ontology, GO_0031274)

Genes (12):
CDC42, CCL21, CDC42EP5, CDC42EP3, CDC42EP1, CDC42EP2, WASHC1, APC, CDC42EP4, C15orf62, CCR7, F2RL1

Link: http://amigo.geneontology.org/amigo/term/GO_0031274
